gga-miR-181b-2-3p
Gallus gallus, miRDB v6.0

Method: targets predicted by MirTarget, scored from 50 to 100; a score above 80 is most likely real

Predicted targets, score 80 to 90 (70):
- AAGAB (alpha- and gamma-adaptin binding protein)
- AMMECR1L (AMMECR1 like)
- BBS4 (Bardet-Biedl syndrome 4)
- CCNI2 (cyclin I family member 2)
- CD226 (CD226 molecule)
- CD36 (CD36 molecule)
- CDH2 (cadherin 2)
- CEP128 (centrosomal protein 128)
- CHAC2 (ChaC cation transport regulator homolog 2)
- CKAP2 (cytoskeleton associated protein 2)
- CKS2 (CDC28 protein kinase regulatory subunit 2)
- CMBL (carboxymethylenebutenolidase homolog)
- CNTN4 (contactin 4)
- CRB2 (crumbs 2, cell polarity complex component)
- CRYAA (crystallin alpha A)
- DAZL (deleted in azoospermia like)
- DDX3X (DEAD-box helicase 3X)
- DGKB (diacylglycerol kinase beta)
- DKK2 (dickkopf WNT signaling pathway inhibitor 2)
- FAM198B (family with sequence similarity 198 member B)
- GK2 (glycerol kinase 2)
- GSK3A (glycogen synthase kinase 3 alpha)
- GUCY1A2 (guanylate cyclase 1 soluble subunit alpha 2)
- HGF (hepatocyte growth factor)
- HPGD (hydroxyprostaglandin dehydrogenase 15-(NAD))
- IKZF2 (IKAROS family zinc finger 2)
- KYNU (kynureninase)
- LOC107056693 (uncharacterized LOC107056693)
- LOC426615 (mesoderm induction early response protein 3-like)
- MARCHF1 (membrane associated ring-CH-type finger 1)
- MC3R (melanocortin 3 receptor)
- MED13 (mediator complex subunit 13)
- MIER1 (MIER1 transcriptional regulator)
- MKL2 (MKL1/myocardin like 2)
- MKNK1 (MAPK interacting serine/threonine kinase 1)
- MLLT10 (myeloid/lymphoid or mixed-lineage leukemia; translocated to, 10)
- MMRN2 (multimerin 2)
- NAALADL2 (N-acetylated alpha-linked acidic dipeptidase like 2)
- NSUN3 (NOP2/Sun RNA methyltransferase family member 3)
- NTRK2 (neurotrophic receptor tyrosine kinase 2)
- P4HA1 (prolyl 4-hydroxylase subunit alpha 1)
- PCDH9 (protocadherin 9)
- PLCH2 (phospholipase C eta 2)
- PLCXD2 (phosphatidylinositol specific phospholipase C X domain containing 2)
- PROS1 (protein S (alpha))
- RABGAP1 (RAB GTPase activating protein 1)
- RASGRF2 (Ras protein specific guanine nucleotide releasing factor 2)
- RASL10B (RAS like family 10 member B)
- RECK (reversion inducing cysteine rich protein with kazal motifs)
- REEP2 (receptor accessory protein 2)
- RNF152 (ring finger protein 152)
- RNF180 (ring finger protein 180)
- ROBO2 (roundabout guidance receptor 2)
- ROCK1 (Rho-associated, coiled-coil containing protein kinase 1)
- SCCPDH (saccharopine dehydrogenase (putative))
- SLA (Src like adaptor)
- SNAP91 (synaptosome associated protein 91)
- SNX7 (sorting nexin 7)
- SPATA1 (spermatogenesis associated 1)
- SYNE3 (spectrin repeat containing nuclear envelope family member)
- TBC1D9 (TBC1 domain family member 9)
- THOC7 (THO complex 7)
- TMEM200A (transmembrane protein 200A)
- TPPP (tubulin polymerization promoting protein)
- TRHDE (thyrotropin releasing hormone degrading enzyme)
- TRIM59 (tripartite motif containing 59)
- WRB (tryptophan rich basic protein)
- ZBTB21 (zinc finger and BTB domain containing 21)
- ZNF280D (zinc finger protein 280D)
- ZNF608 (zinc finger protein 608)

Predicted targets, score 90 to 100 (28):
- ARHGAP5 (Rho GTPase activating protein 5)
- ARK2N (arkadia (RNF111) N-terminal like PKA signaling regulator 2N)
- BNIP3L (BCL2 interacting protein 3 like)
- CCDC6 (coiled-coil domain containing 6)
- CEP135 (centrosomal protein 135)
- CIMIP1 (ciliary microtubule inner protein 1)
- CRCBL (cytokine receptor common subunit beta-like)
- EIF4E (eukaryotic translation initiation factor 4E)
- EXTL2 (exostosin like glycosyltransferase 2)
- FNDC3B (fibronectin type III domain containing 3B)
- HECW2 (HECT, C2 and WW domain containing E3 ubiquitin protein ligase 2)
- KBTBD2 (kelch repeat and BTB domain containing 2)
- LOC422643 (uncharacterized LOC422643)
- MAPT (microtubule associated protein tau)
- MIER3 (MIER family member 3)
- MYH10 (myosin, heavy chain 10, non-muscle)
- NSUN7 (NOP2/Sun RNA methyltransferase family member 7)
- PEPD (peptidase D)
- SAXO2 (stabilizer of axonemal microtubules 2)
- SDHA (succinate dehydrogenase complex flavoprotein subunit A)
- SLC2A13 (solute carrier family 2 member 13)
- SP4 (Sp4 transcription factor)
- STS (steroid sulfatase)
- TFRC (transferrin receptor)
- VRK1 (VRK serine/threonine kinase 1)
- WDCP (WD repeat and coiled coil containing)
- XKR6 (XK related 6)
- YWHAG (tyrosine 3-monooxygenase/tryptophan 5-monooxygenase activation protein gamma)

Transcript models since retired from RefSeq, score 80 or more (84):
XM_004949035, XM_015283077, XM_414415, XM_015285145, XM_015298628, XM_004935331, XM_015299356, XM_004936770, XM_004935074, XM_426667, XM_015289489, XM_004949695, XM_015285295, XM_015294271, XM_015299346, XM_004945071, XM_015292118, XM_015299358, XM_004943012, XM_015285296, XM_015298560, XM_004938762, XM_423762, XM_015294274, XM_015298532,
XM_015290870, XM_004938428, XM_015298564, XM_015298573, XM_015290873, XM_004939343, XM_015277072, XM_015291661, XM_415449, XM_015290872, XM_015285297, XM_015301124, XM_015281879, XM_015298528, XM_015290871, XM_015276239, XM_015274066, XM_015289957, XM_015293181, XM_015281876, XM_015291678, XM_015291036, XM_015301418, XM_015278890, XM_015298618,
XM_015274067, XM_015279386, XM_015274086, XM_015291037, XM_015298548, XM_015294276, XM_015277581, XM_015288597, XM_015283886, XM_015294275, XM_015299330, XM_015298535, XM_004943009, XM_015281080, XM_015299333, XM_015282021, XM_015279387, XM_015292936, XM_420736, XM_015290375, XM_015293258, XM_015298613, XM_015285293, XM_415450, XM_015298556,
XM_015276578, XM_015292274, XM_015281877, XM_015298603, XM_015298609, XM_015290875, XM_015291676, XM_015298594, XM_015274672
